# ASHL

Organism: Caenorhabditis elegans
Source: WormBase anatomy annotations

one member of Amphid neurons, single ciliated endings, probably chemo-sensory; project into ring via commissure from ventral ganglion, make diverse synaptic connections in ring neuropil

Genes expressed here (116):
- dpy-14 (Nematode cuticle collagen N-terminal domain-containing protein): WBPaper00027121
- gpa-1 (Guanine nucleotide-binding protein alpha-1 subunit): WBPaper00003465; WBPaper00060815
- kvs-1 (BTB domain-containing protein): WBPaper00005801
- srz-45 (pseudo): WBPaper00053510; WBPaper00060815 | enriched, WBPaper00065841
- mps-1 (MiRP K channel accessory Subunit): WBPaper00005801
- octr-1 (G-protein coupled receptors family 1 profile domain-containing protein): WBPaper00031303
- srh-79 (Serpentine Receptor, class H): WBPaper00053510; WBPaper00060815
- amx-1 (Lysine-specific histone demethylase 1B homolog): uncertain, WBPaper00050558
- che-7 (Innexin): WBPaper00034741; WBPaper00049897
- hlh-2 (Helix-loop-helix protein hlh-2): WBPaper00002826; WBPaper00054218 | enriched, WBPaper00065841
- dcar-1 (G-protein coupled receptors family 1 profile domain-containing protein): WBPaper00040441; WBPaper00045575
- cam-1 (Tyrosine-protein kinase receptor cam-1): WBPaper00003851
- srm-4 (Serpentine Receptor, class M): WBPaper00053510 | enriched, WBPaper00065841
- ttx-7 (Inositol monophosphatase ttx-7): WBPaper00028886
- lin-41 (Protein lin-41): WBPaper00061922
- ceh-13 (Homeobox protein ceh-13): WBPaper00041920
- gpa-13 (Guanine nucleotide-binding protein alpha-13 subunit): WBPaper00003465; WBPaper00060815 | enriched, WBPaper00061340 | uncertain, WBPaper00024365
- qui-1 (Protein qui-1): WBPaper00006481; WBPaper00049337; WBPaper00062520 | enriched, WBPaper00061340
- egl-43 (Zinc finger protein egl-43): WBPaper00003422
- arr-1 (Beta-arrestin arr-1): WBPaper00025173
- lite-1 (High-energy light unresponsive protein 1): WBPaper00046411
- srx-97 (7TM GPCR serpentine receptor class x (Srx) domain-containing protein): WBPaper00060840
- mef-2 (MEF2 transcription factor homolog): WBPaper00028910
- gpc-1 (Guanine nucleotide-binding protein subunit gamma): WBPaper00005150; WBPaper00060815 | enriched, WBPaper00061340; WBPaper00065841
- srd-10 (Serpentine Receptor, class D (Delta)): WBPaper00053510 | enriched, WBPaper00065841
- osm-9 (Ion transport domain-containing protein): WBPaper00002930
- ser-1 (G-protein coupled receptors family 1 profile domain-containing protein): WBPaper00049556
- hda-3 (Histone deacetylase): WBPaper00027148
- srd-16 (G-protein coupled receptors family 1 profile domain-containing protein): WBPaper00024671
- glp-1 (glp-1/Notch intracellular domain): WBPaper00041920
- arrd-17 (Arrestin domain-containing protein 17): WBPaper00040739
- srz-1 (Serpentine Receptor, class Z): WBPaper00045214; WBPaper00053510
- srxa-6 (Serpentine Receptor, class T): enriched, WBPaper00065841 | uncertain, WBPaper00053510
- daf-2 (Insulin-like receptor subunit beta;Protein kinase domain-containing protein;receptor protein-tyrosine kinase): WBPaper00045124
- ift-81 (Intraflagellar transport protein 81 homolog): WBPaper00030726 | enriched, WBPaper00061340
- tyra-2 (Tyramine receptor tyra-2): WBPaper00057066; WBPaper00026606
- flp-21 (GLGPRPLRF-amide): WBPaper00006174; WBPaper00024197; WBPaper00033058; 1 more
- ser-3 (G-protein coupled receptors family 1 profile domain-containing protein): WBPaper00040457
- sra-6 (Serpentine receptor class alpha-6): WBPaper00002314; WBPaper00031375; WBPaper00050713; 1 more | enriched, WBPaper00061340
- inx-19 (Innexin-19): WBPaper00029404; WBPaper00041675; WBPaper00060815
- mks-5 (Protein fantom): WBPaper00039789 | enriched, WBPaper00061340
- srh-15 (Serpentine Receptor, class H): WBPaper00053510; WBPaper00060815 | enriched, WBPaper00061340; WBPaper00065841
- rgs-3 (RGS domain-containing protein;Regulator of G-protein signaling rgs-3): WBPaper00028963 | enriched, WBPaper00061340
- daf-11 (Receptor-type guanylate cyclase daf-11;guanylate cyclase): WBPaper00059441
- tub-1 (Tubby protein homolog 1): WBPaper00026699 | enriched, WBPaper00061340
- gpa-11 (Guanine nucleotide-binding protein alpha-11 subunit): WBPaper00003465; WBPaper00060815 | enriched, WBPaper00065841
- lin-11 (Protein lin-11): WBPaper00004906; WBPaper00060123 | enriched, WBPaper00061340
- mapk-15 (Mitogen-activated protein kinase 15): WBPaper00051560; WBPaper00053550 | enriched, WBPaper00061340
- odr-4 (Odorant response abnormal protein 4): WBPaper00003063; WBPaper00044965 | enriched, WBPaper00061340
- npr-2 (G-protein coupled receptors family 1 profile domain-containing protein): WBPaper00046166
- srb-6 (Serpentine receptor class beta-6): WBPaper00002314; WBPaper00060815
- srx-105 (7TM GPCR serpentine receptor class x (Srx) domain-containing protein): WBPaper00053510; WBPaper00060815 | enriched, WBPaper00065841
- trpa-1 (Ion transport domain-containing protein;Transient receptor potential cation channel subfamily A member 1 homolog): WBPaper00029313
- cank-26 (Cilia- and flagella-associated protein 157): WBPaper00024994
- odr-3 (Guanine nucleotide-binding protein alpha-17 subunit): WBPaper00002996; WBPaper00024365 | enriched, WBPaper00061340; WBPaper00065841
- srab-24 (G_PROTEIN_RECEP_F1_2 domain-containing protein): WBPaper00053510 | uncertain, WBPaper00035482
- daf-25 (Dauer abnormal formation protein 25): WBPaper00037836
- gpa-3 (Guanine nucleotide-binding protein alpha-3 subunit): WBPaper00002707; WBPaper00060815 | enriched, WBPaper00065841
- grk-2 (G protein-coupled receptor kinase 2): WBPaper00013467
- dyf-2 (WD repeat-containing protein dyf-2): WBPaper00028470 | enriched, WBPaper00061340
- kqt-3 (Potassium voltage-gated channel subfamily KQT member 1): WBPaper00025059 | enriched, WBPaper00061340
- mir-124 (ncRNA): WBPaper00035973
- srh-18 (Serpentine Receptor, class H): WBPaper00045214 | enriched, WBPaper00065841
- npr-1 (Neuropeptide receptor npr-1): WBPaper00005512
- tbb-4 (Tubulin beta-4 chain): WBPaper00036195 | enriched, WBPaper00061340
- peli-1 (Protein pellino): WBPaper00040183
- egl-4 (cGMP-dependent protein kinase;cGMP-dependent protein kinase egl-4): WBPaper00005774; WBPaper00043948
- srh-28 (Serpentine Receptor, class H): WBPaper00053510 | enriched, WBPaper00061340; WBPaper00065841
- gpa-15 (Guanine nucleotide-binding protein alpha-15 subunit): WBPaper00003465
- C33A12.4 (TFIP11): WBPaper00024994 | enriched, WBPaper00061340; WBPaper00065841
- odr-8 (Ufm1-specific protease): WBPaper00044965
- exc-7 (RRM domain-containing protein): WBPaper00058767
- grld-1 (RRM domain-containing protein): WBPaper00037743
- unc-8 (Degenerin unc-8): WBPaper00002646
- spp-9 (Saposin B-type domain-containing protein): WBPaper00060063
- nlp-15 (Neuropeptide-Like Protein): WBPaper00004975
- str-114 (Serpentine receptor class r-10): WBPaper00053510 | enriched, WBPaper00065841
- osm-10 (Major sperm protein): WBPaper00003360; WBPaper00003408; WBPaper00060815 | enriched, WBPaper00061340; WBPaper00065841
- nsy-7 (Transcription factor nsy-7): WBPaper00032896; WBPaper00060123
- ser-5 (G-protein coupled receptors family 1 profile domain-containing protein): WBPaper00032881
- lgc-56 (Ligand-Gated ion Channel;Ligand-gated ion channel 50): WBPaper00061787
- ceh-23 (Homeobox protein ceh-23): WBPaper00060123 | enriched, WBPaper00065841
- sru-8 (Serpentine Receptor, class U): WBPaper00053510 | enriched, WBPaper00061340; WBPaper00065841
- srv-5 (Serpentine receptor class gamma): WBPaper00053510 | enriched, WBPaper00061340
- osm-3 (Osmotic avoidance abnormal protein 3): WBPaper00002154
- nlp-3 (Neuropeptide-Like Protein): WBPaper00004975; WBPaper00056096
- che-3 (Cytoplasmic dynein 2 heavy chain 1): WBPaper00004136 | enriched, WBPaper00061340; WBPaper00065841
- ins-1 (Insulin-like peptide INSL5): WBPaper00004623; WBPaper00028757
- ntr-2 (Nematocin receptor 2): WBPaper00041684
- lgc-38 (Gamma-aminobutyric acid receptor subunit beta): WBPaper00050266
- che-1 (C2H2-type domain-containing protein;Transcription factor che-1): uncertain, WBPaper00005810
- ntr-1 (G-protein coupled receptors family 1 profile domain-containing protein;Nematocin receptor 1): WBPaper00041683; WBPaper00041684
- pnc-1 (nicotinamidase): WBPaper00045161 | enriched, WBPaper00061340
- sru-38 (Serpentine Receptor, class T): WBPaper00024671 | enriched, WBPaper00061340; WBPaper00065841
- kin-29 (Serine/threonine-protein kinase kin-29): WBPaper00005098; WBPaper00025090
- sri-21 (Serpentine Receptor, class I): WBPaper00053510 | enriched, WBPaper00061340; WBPaper00065841
- nphp-4 (uncharacterized protein): WBPaper00024994 | enriched, WBPaper00061340; WBPaper00065841
- pkc-1 (Protein kinase C;Protein kinase C-like 1B): WBPaper00025220
- egl-3 (Neuroendocrine convertase 2): WBPaper00004977
- eat-4 (Major facilitator superfamily (MFS) profile domain-containing protein;putative vesicular glutamate transporter eat-4): WBPaper00003349; WBPaper00044482; WBPaper00060815
- arrd-4 (Arrestin C-terminal-like domain-containing protein): WBPaper00060815; WBPaper00024994 | enriched, WBPaper00061340
- tmc-1 (Transmembrane channel-like protein 1): WBPaper00041946
- selt-1.1 (Thioredoxin reductase-like selenoprotein T homolog selt-1.1): WBPaper00051003
- ocr-2 (Ion transport domain-containing protein): WBPaper00005350; WBPaper00024918; WBPaper00060815 | enriched, WBPaper00061340; WBPaper00065841
- tax-6 (Serine/threonine-protein phosphatase 2B catalytic subunit): WBPaper00005148
- nhr-79 (Nuclear hormone receptor family member nhr-79;Nuclear receptor domain-containing protein): WBPaper00003754
- osm-6 (Intraflagellar transport protein 52 C-terminal domain-containing protein): WBPaper00002980 | enriched, WBPaper00061340
- unc-42 (Homeobox protein unc-42): WBPaper00003555; WBPaper00060123; WBPaper00061549 | enriched, WBPaper00061340
- die-1 (C2H2-type domain-containing protein): WBPaper00024291
- hda-4 (Histone deacetylase 4): WBPaper00028910
- gpa-6 (Guanine nucleotide-binding protein alpha-6 subunit): WBPaper00024365; WBPaper00057066
- gpa-14 (Guanine nucleotide-binding protein alpha-14 subunit): WBPaper00003465
- ugt-56 (Putative UDP-glucuronosyltransferase ugt-56): WBPaper00035424 | enriched, WBPaper00065841
- unc-103 (Cyclic nucleotide-binding domain-containing protein;Potassium voltage-gated channel unc-103): WBPaper00027020
- dyf-3 (Clusterin-associated protein 1 homolog): WBPaper00024960 | enriched, WBPaper00061340
- srh-56 (Serpentine Receptor, class H): WBPaper00059584

Genes expressed here: WBPaper00024994 | enriched, WBPaper00061340 (7):
dyf-11, jbts-14, K07C11.10, maph-9, nphp-1, R102.2, Y55D5A.1

Genes expressed here: WBPaper00045214 (4):
- srh-10 (Serpentine Receptor, class H)
- sri-14 (Serpentine Receptor, class I)
- srv-11 (G_PROTEIN_RECEP_F1_2 domain-containing protein)
- srx-47 (G-protein coupled receptors family 1 profile domain-containing protein)

Genes expressed here: WBPaper00053510 (28):
srh-218 sra-25 srz-27 srab-9 srn-1 srxa-7 srv-21 srm-2 srm-5 srh-211 srab-8 srd-15 sri-5 srg-25 srm-1 str-84 srab-7 srab-11 srh-7 sru-12 srsx-28 srh-74 sri-26 srh-210 srb-17
srh-5 sre-4 srz-32

Genes expressed here: WBPaper00060123 (15):
ceh-88, ceh-21, ceh-30, ceh-44, zfh-2, ceh-41, ceh-89, ceh-54, ceh-74, ceh-39, ceh-48, ceh-100, ceh-82, ceh-38, ceh-58

Genes expressed here: enriched, WBPaper00061340 (226):
spe-26, pgal-1, T05H10.8, nssp-58, osm-5, F41H8.1, hot-4, fbxb-19, gasr-8, F18E9.1, C03C10.5, C17E4.19, sra-1, F48E3.9, tps-2, wdr-60, F08C6.5, tmem-231, nlp-81, F59B10.2, H04M03.12, K11C4.2, R07E5.17, tba-5, R01H2.8,
T08B2.11, sulp-1, M01D1.12, bbs-4, lntl-1, ceh-57, C43H6.6, K01A12.4, ifta-1, tctn-1, H03A11.2, dmd-5, C27F2.6, nhr-52, C25E10.10, bug-1, nud-1, bbs-1, ZC132.3, K05B2.2, T05G5.5, famh-161, Y48C3A.5, F47G4.5, pghm-1,
elo-4, T13C2.7, ZC132.11, xbx-4, dhs-7, melo-1, C39D10.5, tpan-1, dyf-6, F09E5.12, C35E7.2, mks-6, K04F10.2, nhr-255, F44G4.7, osm-1, AH9.6, xbx-1, Y53G8AL.1, bbs-5, C17E4.1, F28B4.1, C09B8.8, C44B11.1, C04A11.2,
dyf-13, cyp-33C4, C01H6.3, H10D18.1, daf-10, ZC196.5, sbt-1, del-2, C01G5.25, F58B4.6, npr-34, T01D3.3, sri-30, C35D10.12, C25B8.8, cdkl-1, C56E6.4, lgc-58, ZC13.2, tmem-218, mks-2, tmem-17, W02B12.1, ift-74, hsp-90,
sri-48, cutl-24, nlp-68, fbxb-69, Y37D8A.6, F55A4.3, F53G12.4, E04F6.10, fbxc-53, T01B10.5, kcnl-1, osm-12, fbxc-20, daf-19, zchc-1A, ptp-1, Y113G7A.14, C06E2.1, mfsd-6, srg-7, K08H2.7, lgc-20, deg-1, F54H12.8, H04J21.1,
F39H12.3, ccep-290, aqp-12, fbxb-107, F46B6.9, cat-6, srg-69, K01A12.2, C54G6.2, C23G10.10, nhr-258, nssp-84, C14A11.5, tmem-107, snt-1, glb-25, ceph-41, zig-8, mksr-1, B0041.11, cey-4, nhr-15, nssp-56, F49E12.8, Y17D7B.10,
dyf-5, del-3, arl-3, C35E7.11, srz-44, anoh-1, che-13, fbxa-81, klp-13, Y66D12A.30, H01G02.3, C30H6.12, dyf-17, cert-1, C26G2.2, ift-20, ptb-1, ift-139, osta-1, kcnl-4, ZC487.1, ifta-2, odr-2, dyf-1, F01E11.3,
exp-2, glb-18, K02F2.5, H35B03.1, ttr-5, Y102A11A.2, tmem-138, rab-28, bbs-9, T07F12.2, E02A10.3, sri-47, bbs-2, K02B12.2, nhr-45, pdl-1, T02G5.3, spe-29, fbxb-44, ZK792.7, daf-3, cog-1, srx-135, ZC477.2, ace-2,
mks-1, nssp-1, arl-13, gst-39, lgc-14, ZK994.6, K06A4.2, F58H1.7, sol-1, srr-4, mksr-2, nekl-1, rpi-1, F35C11.4, wdr-54, flp-27, twk-14, fbxb-18, ZC443.4, cfap-20, mks-3, nlp-56, Y53G8AM.4, ZK682.7, dylt-2,
dyf-19

Genes expressed here: enriched, WBPaper00061340; WBPaper00065841 (35):
- che-11 (WD_REPEATS_REGION domain-containing protein)
- srh-30 (Serpentine Receptor, class T)
- srh-21 (Serpentine Receptor, class H)
- F14D7.12 (ACB domain-containing protein)
- F20G2.6 (uncharacterized protein)
- F59A1.11 (Serpentine Receptor, class H;Serpentine Receptor, class T)
- ZK813.5 (G-protein coupled receptors family 1 profile domain-containing protein)
- srlf-33 (SXP/RAL-2 family protein Ani s 5-like cation-binding domain-containing protein)
- tmem-145 (GPR180/TMEM145 transmembrane domain-containing protein)
- nlp-88 (Neuropeptide-Like Protein)
- C01G12.7 (G_PROTEIN_RECEP_F1_2 domain-containing protein)
- Y102A11A.9 (HALZ domain-containing protein;Lebercilin domain-containing protein)
- glb-12 (GLOBIN domain-containing protein)
- fkh-8 (Forkhead box protein pes-1)
- Y22D7AL.16 (C2H2-type domain-containing protein)
- bbs-8 (Tetratricopeptide repeat protein 8)
- srj-26 (Serpentine Receptor, class J)
- nssp-63 (CC domain-containing protein;UPAR/Ly6 domain-containing protein)
- nhr-158 (Nuclear Hormone Receptor family)
- C56G2.9 (DUF4604 domain-containing protein)
- B0222.1 (CX domain-containing protein)
- K08H10.10 (uncharacterized protein)
- nssp-61 (NGF domain-containing protein)
- nlp-76 (Neuropeptide-Like Protein)
- gcy-4 (Receptor-type guanylate cyclase gcy-4)
- srx-125 (7TM GPCR serpentine receptor class x (Srx) domain-containing protein)
- nssp-24 (Neuropeptide-Like Protein)
- xbx-3 (X-BoX promoter element regulated)
- srx-117 (7TM GPCR serpentine receptor class x (Srx) domain-containing protein)
- T23B3.6 (G_PROTEIN_RECEP_F1_2 domain-containing protein)
- T10D4.15 (CW domain-containing protein)
- xxxp-1 (CDT1-like protein a, chloroplastic)
- nssp-46 (CaeNaCin (Caenorhabditis bacteriocin))
- sre-39 (Serpentine Receptor, class E (Epsilon))
- dhhc-11 (Palmitoyltransferase)

Genes expressed here: enriched, WBPaper00065841 (141):
srw-102, srb-19, nhr-159, dgs-1, F59A1.19, srh-20, F38B7.11, cwp-5, C27A7.8, nhr-277, nhr-250, srbc-33, srh-110, H12D21.11, F27C1.13, srj-1, srg-15, sra-38, str-221, T01D1.7, nhr-157, srw-103, unc-31, F08F1.3, T22C8.1,
ZK105.8, nlp-91, srh-230, C45H4.18, srsx-21, srw-33, irld-11, srw-71, srw-120, F16D3.6, clec-152, C04F6.7, srw-140, tsp-4, R10F2.4, nhr-140, srh-9, sra-31, srw-121, srh-213, dyf-4, srx-111, B0546.5, srw-145, srsx-18,
srh-260, nssp-45, F07B10.4, srx-96, C25E10.11, srd-45, srv-15, srh-84, srh-271, nlp-59, R08F11.7, sru-7, sru-20, srh-184, cyp-36A1, srsx-27, srx-38, F47B10.3, K02D3.1, nssp-89, npr-45, prx-13, H35N09.1, F57C7.4, nhr-139,
srw-69, nekl-4, T24E12.12, T10G3.4, srh-163, pmp-4, linc-56, F46A8.8, srlf-14, T23B3.9, F14F9.3, srx-129, sru-39, F10G7.12, ins-14, ZC132.9, ifo-1, Y9C2UA.1, T22F7.4, C02H6.3, srxa-12, sru-37, lurp-2, F38H12.5, srw-91,
F27C1.11, R02F11.2, zip-7, ZK829.12, srw-25, sra-27, srz-46, srt-73, srh-276, srh-3, xbx-9, C13G3.1, M04D8.7, str-41, srh-85, C56E10.3, nhr-188, sre-20, srz-2, srh-23, T10D4.1, R05F9.7, Y40B10A.5, srh-129, srb-18,
col-161, srx-107, srh-29, sru-46, sre-42, frpr-16, nssp-49, sru-32, nssp-36, C17G10.7, srw-129, srw-141, srh-233, srw-139, srw-136, W05F2.7

Genes expressed here: uncertain, WBPaper00053510 (5):
- srbc-7 (Serpentine Receptor, class BC (Class B-like))
- sre-27 (Serpentine receptor class epsilon-27)
- srh-128 (Serpentine Receptor, class H)
- srsx-29 (G-protein coupled receptors family 1 profile domain-containing protein)
- str-90 (Serpentine receptor class r-10)

Further genes annotated to more specific terms (3):
pkc-2, arrd-6, pam-1

Identifier: WBbt:0003890
Parent terms: is a lateral ganglion left neuron; is a ASH; is a head neuron; is a embryonic cell; part of amphid left sensillum
Child terms with annotated genes: amphid process (5)
